Retinoic acid receptors-mediated signaling
Mus musculus, NCI-Nature Pathway Interaction Database, Enrichment Map gene sets

Note: members projected from human orthologs

Genes (30):
Rxrg, Mapk8, Mapk3, Kat2b, Ncor2, Ccnh, Rbp1, Ncoa1, Rxrb, Rxra, Prkca, Prkaca, Cdk1, Vdr, Rara, Rarb, Akt1, Hdac1, Crebbp, Mapk14, Ep300, Ncoa3, Mnat1, Prkcg, Nrip1,
Rarg, Cdk7, Ncoa2, Mapk1, Hdac3
